positive regulation of membrane protein ectodomain proteolysis (GO:0051044)
Homo sapiens, miEAA, GO Annotations indirect mature

microRNAs (218):
hsa-let-7b-5p, hsa-let-7c-5p, hsa-miR-1-3p, hsa-miR-103a-3p, hsa-miR-106a-5p, hsa-miR-107, hsa-miR-1180-5p, hsa-miR-1184, hsa-miR-1193, hsa-miR-1228-3p, hsa-miR-1233-5p, hsa-miR-124-3p, hsa-miR-1252-3p, hsa-miR-125a-5p, hsa-miR-125b-5p, hsa-miR-126-3p, hsa-miR-126-5p, hsa-miR-1273h-5p, hsa-miR-128-3p, hsa-miR-1285-3p, hsa-miR-129-1-3p, hsa-miR-129-2-3p, hsa-miR-130a-3p, hsa-miR-133a-3p, hsa-miR-136-5p,
hsa-miR-140-3p, hsa-miR-140-5p, hsa-miR-143-3p, hsa-miR-148a-3p, hsa-miR-148b-3p, hsa-miR-149-3p, hsa-miR-152-3p, hsa-miR-155-5p, hsa-miR-15a-5p, hsa-miR-15b-5p, hsa-miR-16-5p, hsa-miR-17-5p, hsa-miR-181a-5p, hsa-miR-181b-5p, hsa-miR-181d-5p, hsa-miR-183-5p, hsa-miR-187-3p, hsa-miR-188-5p, hsa-miR-1908-5p, hsa-miR-1910-5p, hsa-miR-193a-3p, hsa-miR-193b-3p, hsa-miR-195-5p, hsa-miR-196a-3p, hsa-miR-196b-5p,
hsa-miR-1976, hsa-miR-199a-3p, hsa-miR-199a-5p, hsa-miR-19a-3p, hsa-miR-19b-3p, hsa-miR-203a-3p, hsa-miR-204-5p, hsa-miR-21-5p, hsa-miR-211-5p, hsa-miR-2113, hsa-miR-2392, hsa-miR-23a-3p, hsa-miR-24-3p, hsa-miR-2467-5p, hsa-miR-26b-5p, hsa-miR-27a-3p, hsa-miR-299-3p, hsa-miR-29b-3p, hsa-miR-302c-3p, hsa-miR-30a-5p, hsa-miR-30b-3p, hsa-miR-30b-5p, hsa-miR-30c-5p, hsa-miR-30d-5p, hsa-miR-30e-5p,
hsa-miR-3152-5p, hsa-miR-3153, hsa-miR-3157-5p, hsa-miR-3187-5p, hsa-miR-3188, hsa-miR-328-5p, hsa-miR-329-3p, hsa-miR-329-5p, hsa-miR-331-3p, hsa-miR-335-3p, hsa-miR-335-5p, hsa-miR-339-5p, hsa-miR-33a-5p, hsa-miR-34a-5p, hsa-miR-362-3p, hsa-miR-3646, hsa-miR-3679-3p, hsa-miR-3689a-3p, hsa-miR-3689b-3p, hsa-miR-3689c, hsa-miR-371b-5p, hsa-miR-373-3p, hsa-miR-373-5p, hsa-miR-375-3p, hsa-miR-378a-5p,
hsa-miR-383-3p, hsa-miR-3909, hsa-miR-3941, hsa-miR-3942-3p, hsa-miR-3975, hsa-miR-409-3p, hsa-miR-424-5p, hsa-miR-4253, hsa-miR-4257, hsa-miR-4258, hsa-miR-4264, hsa-miR-4281, hsa-miR-4284, hsa-miR-4286, hsa-miR-4292, hsa-miR-4432, hsa-miR-4437, hsa-miR-4454, hsa-miR-4485-5p, hsa-miR-4495, hsa-miR-4505, hsa-miR-4519, hsa-miR-451b, hsa-miR-452-5p, hsa-miR-4520-5p,
hsa-miR-455-3p, hsa-miR-4640-5p, hsa-miR-4649-3p, hsa-miR-4663, hsa-miR-4666a-5p, hsa-miR-4668-5p, hsa-miR-4691-3p, hsa-miR-4696, hsa-miR-4697-3p, hsa-miR-4726-5p, hsa-miR-4728-5p, hsa-miR-4738-5p, hsa-miR-4774-3p, hsa-miR-4779, hsa-miR-4797-3p, hsa-miR-4799-5p, hsa-miR-484, hsa-miR-485-5p, hsa-miR-497-5p, hsa-miR-5010-3p, hsa-miR-505-3p, hsa-miR-508-5p, hsa-miR-5088-3p, hsa-miR-5189-5p, hsa-miR-520f-3p,
hsa-miR-543, hsa-miR-5787, hsa-miR-603, hsa-miR-6072, hsa-miR-6076, hsa-miR-6089, hsa-miR-612, hsa-miR-615-3p, hsa-miR-616-5p, hsa-miR-633, hsa-miR-6501-3p, hsa-miR-6508-3p, hsa-miR-6512-3p, hsa-miR-661, hsa-miR-6720-5p, hsa-miR-6721-5p, hsa-miR-6731-5p, hsa-miR-6733-5p, hsa-miR-6739-5p, hsa-miR-6756-5p, hsa-miR-6757-3p, hsa-miR-6758-5p, hsa-miR-6766-5p, hsa-miR-6778-5p, hsa-miR-6779-5p,
hsa-miR-6780a-5p, hsa-miR-6783-5p, hsa-miR-6785-5p, hsa-miR-6790-3p, hsa-miR-6791-5p, hsa-miR-6797-3p, hsa-miR-6799-5p, hsa-miR-6805-5p, hsa-miR-6821-3p, hsa-miR-6836-3p, hsa-miR-6838-5p, hsa-miR-6843-3p, hsa-miR-6847-5p, hsa-miR-6848-3p, hsa-miR-6849-3p, hsa-miR-6852-3p, hsa-miR-6856-5p, hsa-miR-6860, hsa-miR-6862-5p, hsa-miR-6866-3p, hsa-miR-6883-5p, hsa-miR-6884-3p, hsa-miR-6884-5p, hsa-miR-6885-5p, hsa-miR-6886-3p,
hsa-miR-6891-3p, hsa-miR-7106-5p, hsa-miR-7114-3p, hsa-miR-7151-5p, hsa-miR-7156-3p, hsa-miR-7160-5p, hsa-miR-766-3p, hsa-miR-7977, hsa-miR-8077, hsa-miR-8085, hsa-miR-8485, hsa-miR-877-3p, hsa-miR-887-3p, hsa-miR-92a-3p, hsa-miR-93-3p, hsa-miR-93-5p, hsa-miR-939-3p, hsa-miR-96-3p
